GO0006750 glutathione biosynthetic process
Mus musculus, miEAA, miRWalk GO mature

microRNAs (6):
mmu-miR-124-3p, mmu-miR-7b-5p, mmu-miR-149-5p, mmu-miR-9-5p, mmu-let-7b-5p, mmu-miR-30e-5p
